Organism: Homo sapiens
Source: Probes & Drugs

Targets (7):
- ALDH1A1 (aldehyde dehydrogenase 1 family member A1): biochemical pActivity 5.65
- ALOX15 (arachidonate 15-lipoxygenase): biochemical pActivity 5.5
- CYP2C9 (cytochrome P450 family 2 subfamily C member 9): biochemical pActivity 5.1
- HPGD (15-hydroxyprostaglandin dehydrogenase): biochemical pActivity 5.45
- HSD17B10 (hydroxysteroid 17-beta dehydrogenase 10): biochemical pActivity 5.35
- LEF: biochemical pActivity 6.5
- TASP1 (taspase 1): biochemical pActivity 5.25

Compound: NSC48300
